germline ring canal formation (GO:0030725)
Drosophila melanogaster, FlyEnrichr library GO Biological Process GeneRIF

Set type: genes linked to the term through PubMed papers that mention both

Genes (10):
kel, Src64B, Akap200, Csk, chb, flw, cindr, Cul3, nesd, Mbs
